Organism: Homo sapiens
Source: Enrichr library BioPlex 2017
Set type: proteins that physically interact with the named protein or belong to its complex
Resource: http://bioplex.hms.harvard.edu/

Genes (11):
- BHLHA15 (basic helix-loop-helix family member a15)
- CASP3 (caspase 3)
- CHCHD10 (coiled-coil-helix-coiled-coil-helix domain containing 10)
- CILK1 (ciliogenesis associated kinase 1)
- CLEC3A (C-type lectin domain family 3 member A)
- DDX6 (DEAD-box helicase 6)
- GTF3C2 (general transcription factor IIIC subunit 2)
- LUC7L (LUC7 like)
- SEMG1 (semenogelin 1)
- SEMG2 (semenogelin 2)
- SIRT3 (sirtuin 3)

Gene list: LSM14B
